Organism: Homo sapiens
Source: ChEA3 tissue library, cervix
Content: genes co-expressed with the factor in samples of this tissue

Co-expressed genes (300):
PTMS INAFM1 TPM2 CCDC107 CDKN2A CLPTM1 YBX1 CLTA MZT2B SDF4 CXXC5 SSBP3 CCDC102A FAM89B MYDGF CYB5R3 RTL8B NDUFS6 U2AF2 G6PD ENDOG TADA3 PPP5C NAPA RNF187
GET3 TRAPPC1 SNRNP70 MRPL41 SART1 PFN1 NSDHL MRFAP1 RPL8 AURKAIP1 USF2 ATP6V0C JOSD2 BASP1 RING1 PPP2R1A RANBP3 SSNA1 CDIP1 BORCS6 POLR2L PNKD PAFAH1B3 GJD3 ZNF703
NICOL1 TRIR ALKBH7 KHSRP CADM4 FGFRL1 PEBP1 TMEM160 TUSC1 PRRX2 RAB35 EXOSC4 SCAND1 FKBP2 RTL8C TFPT CTU1 NELFB ARF5 TSR3 PDF CAVIN3 TXNL4A SDF2L1 KEAP1
GTF2F1 POMGNT2 HNRNPAB NRGN EMC6 UBE2M GTPBP6 POLDIP3 LAGE3 UBTF ECHS1 MLF2 GSK3A C19orf53 HNRNPUL1 CLTB UBTD1 SF3A1 HCN2 SAC3D1 TBCB MRPS34 PIK3R2 NDUFB10 GADD45GIP1
GNL1 PEX39 TAF6 LMAN2 CHLSN FOXO6 HSPB1 FAM133A HIRA STBD1 EDF1 SOX12 AKT1S1 DLX2 BBLN RHBDD2 HECTD3 RBM42 TSEN34 TMED9 CFL1 GRINA RNASEK ERI3 ZNF580
FKBP8 ZNF777 CCDC124 TMED1 MRPL12 BEX3 GNG13 DRD4 PLPPR2 HNRNPA0 EPHX1 LRRC15 NT5DC2 CCDC85B TMUB1 TAB1 TLE5 CERK AP2S1 SNTA1 CDKN2C HNRNPF CTXN1 LY6E STRN4
SIX2 WBP1 ARF1 SLC25A6 RP11-80H5.5 MAF1 THAP8 TKT PEX14 CDC34 THRA CSNK1G2 KCTD2 INO80B FAM174A PFDN6 FLOT2 NHERF1 EIF5A TXN2 SH2B2 HABP4 CUTA RAB3IL1 CDR2L
NUDT1 RAB11B COPE PGRMC2 PCGF2 ZNF503 SCAF1 FAM171A2 PRPF6 MCAT SAE1 PEMT PRR7 SP8 MEX3D CNOT3 NKX2-1 PHF23 TESK1 MAPKAPK2 SOX18 POLR2E ARHGDIA AAMP ZNF787
IDH3G TUSC2 C1orf53 MRPL34 TUFM BLOC1S4 RAB5C FAM234A RRS1 PRCC RP1-85D24.1 USP5 LMO4 RETREG2 RAB11FIP3 PDAP1 DDX49 RTN4R TMEM109 MLLT1 MAPRE3 SNRNP25 TLX3 YIPF3 PDXP
WBP2 VEGFB MRPL54 SLC10A4 ZNF628 TBCC THAP4 ARPC4 SRRT AP1S1 MIF GPX4 CALM3 KLHDC3 GATA5 FDXR MARCKSL1 SUPT5H PGD VAT1 SLC25A23 MRPL28 CITED2 CLPP PMVK
UBL7 ATP5IF1 EMP3 NIPSNAP1 IRX3 UBXN6 HNRNPUL2-BSCL2 INO80E XKR8 LRFN1 EMC7 SPATC1L NME1 TBX15 AC068134.10 FSCN1 TRIM26 RP11-15K19.2 MRPL37 CUEDC2 HTATSF1 CRIP2 TEAD2 ENTREP3 NMT1
DNAJC11 NHLH1 PPP4C RPL36 MRPS26 MXD4 FAM174C ZIC2 NME4 LSM4 ZNF362 MRPS12 MAGEB6 AP2M1 STX10 DOHH SMARCB1 AC018755.16 RTL8A BCL2L12 ZNF579 ISL2 THAP11 HSPBP1 DIRAS1

Transcription factor: ZNF428 (zinc finger protein 428)
